# UCAUGCC

Organism: Gallus gallus
Source: miEAA, miRBase Seed family mature

microRNAs (1):
gga-miR-12218-3p
